Organism: Candida tropicalis MYA-3404
Source: Gene Ontology annotations
Aspect: molecular function
Evidence codes: IEA electronic annotation

Genes annotated directly (3):
- CTRG_00942: enables, IEA
- GPI2: enables, IEA
- GPI1: enables, IEA

GO term: phosphatidylinositol N-acetylglucosaminyltransferase activity
Catalysis of the reaction: UDP-N-acetyl-D-glucosamine + phosphatidylinositol = UDP + N-acetyl-D-glucosaminylphosphatidylinositol.
Identifier: GO:0017176
Parent terms: is a acetylglucosaminyltransferase activity
